Organism: Homo sapiens
Source: ChEA3 tissue library, skin
Content: genes co-expressed with the factor in samples of this tissue

Co-expressed genes (300):
RCAN2, ACKR4, SLIT3, KCNK15, RP11-407A16.1, PLPP3, CCN5, NPTX1, TMEM119, PAM, LRRN4CL, ISLR, PDGFRB, PLBD2, NFIX, RECK, KCNK2, ANGPTL2, SHISAL1, MMP2, SNX9, GREM2, OR1J4, VSTM4, HTRA1,
RAB3IL1, CYBRD1, DPP4, MTSS2, MYO1D, CTSK, LRRC32, FBLN2, HSPB6, ADGRA2, RP5-877J2.1, NTN1, SSC5D, CSF1, CLDN11, VASN, COL6A2, RSPO3, HOXC8, MXRA5, LRP1, STS, SPON2, KANK2, VIM,
PCDHGB7, TNXB, A4GALT, GSC, ZCCHC24, COL6A3, ADH1B, LTBP2, SP9, DPT, MRGPRF, MVP, CNGA3, LOX, PDGFRA, BRINP1, PRELP, TWIST2, HSD3B7, CYB5R3, BMPER, CDC14B, SRPX, IL1R1, COL6A1,
PCDHGC3, DCN, TIMP2, COLEC12, TNFSF12, COL8A2, TMEM47, ST6GALNAC6, UQCRFS1P2, LRP3, CD248, AEBP1, MFAP4, SWAP70, CLIP3, MXRA8, PDGFRL, ADRA2A, CTSA, MAN2B2, TGFBR3, NUMBL, ITGB5, TBC1D17, LRP10,
RP11-231C18.3, ZDHHC1, EMILIN2, GRINA, NFATC4, CLIP2, LAMP1, EHD2, FBLN7, PALM2AKAP2, MRC2, C1R, SDC3, PCOLCE, DKK2, SMPD1, FBLN5, HOXC6, THBS2, MAN1A1, GLIS2, ZBTB47, SECTM1, CERCAM, ACE,
TMEM35A, OR1L3, RSU1P1, CD99, GAS6, ADAM33, C1S, BACE1, DRAM1, SOD3, FKBP9, CCDC80, FAM180A, ZNF358, CTSB, ATP8B2, PDZRN3, LAMB2, CCBE1, THY1, MC4R, PIP5K1C, EPHX1, GAA, PACS1,
FBLN1, SCARA3, CD81, KCNK9, EMILIN1, TNS2, ADM, ADAMTSL1, SVEP1, RTL5, RP11-521D12.4, TTC28, CRTAP, GALNT16, LOXL1, ACVRL1, PODN, AC083760.1, SERPING1, MXRA7, GREM1, NKX2-6, ABL1, ANPEP, XXBAC-BPG116M5.17,
FN1, BRI3, GRN, SKI, SELENON, IDUA, CEMIP, OLFML2A, TBC1D2B, EFEMP2, RP11-285M22.2, MME, RIPOR1, TMEM240, HIC1, HAND2, STC2, TPP1, ENG, CREB3L1, RGS11, FAM110B, RCN3, NBL1, TNFRSF1A,
C6orf89, DKK3, SCAMP4, PCDHGA12, RP5-1024G6.9, PRLR, TPCN1, SCARF2, LSS, IGFBP4, SNX18, GBE1, VEGFB, FOXL2, CNTNAP1, ECM1, ZER1, SORBS3, ADAMTS5, LAMA4, ERGIC1, GDF5, NUCB1, MMP14, RP11-216L13.17,
S100A4, SEPTIN11, GALNT15, SGSH, KCNS2, NFIC, AKR1C1, PNMA8B, CPXM2, PDE7B, RNH1, CXCL12, LMNA, FABP3, ECE1, OSBPL5, TRAM2, HEG1, DAB2, EVA1B, ANTXR1, JCAD, SAMD4B, CD99L2, EVC,
PRKACA, COL12A1, ANXA11, RP1-276J11.2, NAGLU, COPZ2, PLXND1, MXRA5Y, ENPP2, ZHX3, CD276, C22orf31, STMN2, FAM20C, NDST1, SERPINE2, ZNF491, ARSA, C10orf105, RP4-798A17.5, TSPAN4, THRB, CTDSP2, NFASC, HHIPL1,
PRRX1, SDF4, OR1J2, PTK7, RFTN1, PLPPR2, MRGPRE, RASA3, PEA15, PARVA, MAPK7, FTH1, EIF4BP9, ZCCHC14, PTGIR, AKR1C3, FMOD, SLC2A10, DDR2, MEGF8, B3GNT9, VAT1, RP11-334E6.2, TRIM8, RTL8C

Transcription factor: OSR1 (odd-skipped related transcription factor 1)
